Organism: Saccharomyces cerevisiae
Source: YeastEnrichr library Pfam Domains 2019
Set type: genes whose proteins contain a domain or belong to a family

Genes (14):
PEX4, UBC6, UBC1, UBC5, UBC7, UBC11, RAD6, UBC4, CDC34, UBC9, UBC8, UBC12, UBC13, MMS2

Gene list: UQ con
